MEIS1 (Meis homeobox 1)
Homo sapiens, RegNetwork

Targets (618):
AAMDC, AATF, ABHD14A, ABHD14A-ACY1, ABHD14B, ABRAXAS2, ACSL1, ACSM3, ADCY8, ADGRB3, ADORA2A-AS1, AKAP9, AKT2, AMIGO1, ANGPT1, ANGPTL3, ANK2, ANKRD12, ANKUB1, AP1G1, AP2M1, AR, ARAF, ARHGAP25, ARHGAP5,
ARHGEF9, ARPP21, ARRDC4, ASH1L, ASIC4, ASXL1, ATF6, ATP6V1C1, ATP8A1, ATPAF2, ATXN7L2, ATXN7L3, B3GAT3, BACE1, BAP1, BCAM, BCL2L2, BCL2L2-PABPN1, BCL6, BCO1, BEND4, BMAL1, C10orf90, C8orf44, C8orf44-SGK3,
CA12, CABP7, CACNA2D1, CALB1, CARD19, CATSPERZ, CBX3P2, CCDC121, CCDC122, CCDC167, CDC42BPA, CDH23, CDKL5, CDR1, CEMIP2, CEP95, CHD3, CHD8, CHRNB3, CHSY3, CIBAR1-DT, CISD3, CLCNKA, CLTC, CNST,
CNTNAP5, COG4, COL11A2, COL5A3, COL6A5, COL9A1, COPS3, CORO6, CREB5, CRHBP, CRIM1, CROCCP2, CSNK2B, CUX1, CXCR4, CYCSP52, CYP26C1, DACH1, DCAF17, DCAF5, DDI1, DEFB106A, DEFB106B, DEUP1, DEXI,
DHRS13, DHX8, DICER1, DIO2, DIP2B, DLEU2, DLGAP3, DNAJC3, DNM2, DOCK3, DOK1, DPCD, DPH3P1, DPP10-AS1, DYNC1I2, EAF2, EBF3, ECI2, EDNRA, EEF1A2, EFCAB5, EFNB2, EFTUD2, EIF1AD, EIF2S1,
EIF4ENIF1, ELMOD1, ELOVL5, ELP5, EMC1, ENO3, EPHA1-AS1, ERAL1, ERBB4, ERC2, ERG, ERI3, ERO1B, ESRP1, ESYT3, ETS1, EXOC6B, EXTL2, FAABTP, FABP7, FAM133A, FAM204A, FAM78B, FAM8A1, FAP,
FASTKD5, FBN1, FBXO5, FBXW7, FCHO2, FEZF1-AS1, FGB, FGF6, FGFR2, FKBP15, FLI1, FNIP2, FOS, FOXB1, FOXD1, FOXN3, FOXN3-AS2, FOXP1, FREM1, FRMD6-AS1, FRS2, FXYD1, GABRR3, GALNT4, GALNT5,
GBF1, GCNA, GHDC, GMFG, GNAO1-AS1, GON4L, GPR156, GPR45, GPR52, GPR55, GRAMD2B, GREM1, GRID2, GRM5, GRM5-AS1, GSC, GSK3B, GTF2I, GUCY1B1, H2AX, HAND1, HAS2-AS1, HBE1, HERC1, HGFAC,
HMGN2, HNF4G, HOMER1, HOXA1, HOXA10, HOXA11, HOXA13, HOXA2, HOXA5, HOXA7, HOXA9, HOXB1, HOXB13, HOXB4, HOXB8, HOXC13, HOXD11, HOXD12, HOXD13, HOXD4, HOXD9, HRK, HS3ST2, HSPB7, HSPB8,
IFRD2, IFTAP, IGIP, IKZF5, IL16, IL17A, INHBA-AS1, INKA1, INPP4B, IP6K1, IPO13, IRF2BP1, ISG20L2, ITGA3, ITGA5, ITGA9, ITPRID1, KCNIP2, KCNN3, KDM8, KERA, KHK, KIAA1217, KIRREL3, KLB,
KLF10, KLF14, KLHL20, KRT35, KRT4, KRTAP10-11, KRTAP10-12, KRTAP10-3, KRTAP10-4, KRTAP10-7, KRTAP10-9, KRTAP13-3, KRTAP5-AS1, LACRT, LARGE1, LDB1, LEMD1, LEMD3, LHX9, LIN28A, LIN28B-AS1, LINC00482, LINC00487, LINC00674, LINC00710,
LINC01132, LINC01915, LMF1, LMNTD2, LMO3, LOC100129046, LOC100287944, LOC100288748, LOC100506804, LOC100507346, LOC283335, LOC283856, LOC440040, LOC606724, LOC729970, LPAR1, LRRC14, LRRC30, LRRC41, LYSMD1, MACF1, MAP4K3-DT, MAPKAPK3, MAPT-AS1, MARCHF2,
MARVELD2, MAST4, MBD6, MCEE, MEIS2, METTL5, MFSD11, MID1, MIR1179, MIR1203, MIR124-2, MIR128-1, MIR137, MIR1469, MIR1915, MIR1915HG, MIR203A, MIR211, MIR23A, MIR2682, MIR27A, MIR301A, MIR3117, MIR3152, MIR3646,
MIR376A1, MIR376A2, MIR376B, MIR376C, MIR3940, MIR4251, MIR4297, MIR4439, MIR4492, MIR4640, MIR4647, MIR4668, MIR4787, MIR5006, MIR5187, MIR5193, MIR601, MIR602, MIR638, MIR641, MIR654, MIR944, MKLN1, MKNK1, MOAP1,
MOCS2, MPPED2, MROH6, MRPL10, MTA2, MYCBP2, MYLK2, MYO9A, NCALD, NCSTN, NDN, NDUFAF2, NDUFB5, NDUFS2, NECTIN3-AS1, NEURL2, NFATC4, NGLY1, NHLH2, NID2, NIPAL4, NIPBL, NKD1, NKIRAS1, NOL3,
NOL4, NOL4L, NOS1AP, NOTUM, NPNT, NPPA, NR2F2, NRAP, NRG1, NRL, NRP2, NSUN2, NTM, NTRK2, NUP93, OGFOD1, ONECUT2, OR10A2, OR10A5, OR10V2P, OR10X1, OR12D2, OR13C2, OR2A20P, OR2A9P,
OR2AG2, OR2B2, OR2C1, OR2W3, OR4D9, OR51G1, OR5D13, OR5L1, OR9K2, OSBP, OSBPL8, OST4, OTOP2, PABIR1, PABIR2, PABPC1, PACRG, PAX6, PAX6-AS1, PBRM1, PBX1, PBX3, PCDH1, PCDH10, PCDH18,
PCDHAC1, PCNX3, PCP4, PCSK2, PEX12, PF4, PHAX, PHF12, PHF21B, PIK3CG, PIK3R1, PIM2, PITX2, PKNOX1, PLCB1, PLCL2, PLEKHB1, PLIN1, PLXNA2, PMEL, PODN, POLG, POLR2B, PPP3CA-DT, PRAG1,
PRKACA, PRKCZ, PRKG1-AS1, PROKR1, PRPS1L1, PRR35, PRRT1, PSMC3IP, PSMD6-AS2, PSME3, PSME3IP1, PTCH1, PTPRCAP, PYM1, QTRT1, RAP1A, RAPGEF2, RASSF7, RB1, RBM18, RBM23, RBM4, REP15, REXO1, REXO6P,
RGS6, RHOBTB2, RHOQ, RIPPLY2, RNASE11, RNASE12, RNF152, RNF38, ROCK1, RPE, RPP25, RTL6, RUNDC3B, SAMD7, SATB1, SCAPER, SCARNA17, SCML1, SCUBE3, SCYL1, SEPTIN4, SESN1, SH2B3, SH2D1A, SH3TC1,
SHBG, SHOC2, SIX6, SKA2, SLC19A4P, SLC22A14, SLC25A12, SLC26A7, SLC35B2, SLC45A1, SLC4A4, SLC6A20, SLC8A3, SLFNL1-AS1, SMARCA2, SMARCC1, SMARCD1, SMIM15, SMPD3, SMURF2, SMYD1, SNCAIP, SNORA75, SNORD38A, SNORD38B,
SNORD56B, SOX2, SOX3, SOX4, SPATA25, SPEG, SPRYD4, SRGAP2B, SSBP4, SSTR5-AS1, STIMATE, STIMATE-MUSTN1, STK3, STT3B, SUFU, SYBU, SYK, SYNJ1, SYT13, TAF8, TCEAL7, TCF4, TEAD4, TEF, TFB1M,
TGIF1, THAP8, TIAM1, TLE4, TLK2, TLX1, TLX3, TM2D3, TMC4, TMEM109, TMEM150C, TMEM161B, TMEM200A, TMEM238, TMEM59, TMPRSS13, TNFAIP8, TNKS, TNRC6B, TNXA, TNXB, TOB1-AS1, TPT1-AS1, TRIM50, TRMT13,
TTLL11, TTLL3, TUSC2, TXNDC16, UBAP2L, UBE2H, UBOX5, UCHL3, USB1, USP15, USP2, USP39, USPL1, UTP15, UTP4, VASN, VSTM2L, VSX2, WAC-AS1, WDR37, WDR59, WDR70, WRN, YTHDF1, YY1AP1,
ZBTB11, ZBTB20, ZBTB35, ZCCHC14, ZDHHC9, ZEB2, ZFHX3, ZFP36L1, ZFX-AS1, ZHX1, ZHX1-C8orf76, ZIC5, ZNF281, ZNF385B, ZNF512B, ZNF608, ZNF804A, ZRANB2-AS1
